Caroli disease
Homo sapiens, Alliance of Genome Resources disease annotations

A bile duct disease that is characterized by abnormal dilatation of the intrahepatic bile ducts.

Identifier: DOID:0050876
Synonyms: Caroli's disease; Carolis Disease
Parent terms: is a ciliopathy; is a choledochal cyst
Evidence codes: IAGP association of genotype and phenotype; IEA electronic annotation

Associated genes (2):
- ANGPT2 (angiopoietin 2): marker via orthology, IEA based on Angpt2 (Rno)
- WDR19 (WD repeat domain 19): implicated, IAGP PMID:25726036
